Set: TG(18:1(11Z)/20:5(5Z,8Z,11Z,14Z,17Z)/20:5(5Z,8Z,11Z,14Z,17Z))
Species: Homo sapiens
Database: Harmonizome dataset HMDB Metabolites of Enzymes
Link: http://www.hmdb.ca/metabolites/HMDB49635
Set type: metabolite
Association: protein-metabolite associations by manual literature curation
Measurement: association by literature curation

Genes (34):
CES1 CPT1B LPL PNPLA4 LIPF LIPE APOA4 PNPLA3 APOA1 LIPC CPT2 MOGAT1 APOC3 PNLIPRP1 LIPA APOE PNLIP DGAT2 LIPG SLC27A1 DGAT1 APOB CETP MOGAT2 CEL
CPT1A APOA5 PLB1 MGLL CD36 P4HB PNLIPRP2 MTTP MOGAT3
